dimethylglycine oxidase activity
Pseudomonas aeruginosa PAO1, Gene Ontology annotations

Catalysis of the reaction: N,N-dimethylglycine + H2O + O2 = formaldehyde + H2O2 + sarcosine.

Identifier: GO:0047866
Parent terms: is a oxidoreductase activity, acting on the CH-NH group of donors, oxygen as acceptor
Aspect: molecular function
Evidence codes: IDA direct assay

Genes annotated directly (2):
- dgcA (dimethylglycine catabolism protein DgcA): enables, IDA PMID:17951379
- dgcB (dimethylglycine catabolism protein DgcB): enables, IDA PMID:17951379
